# PMC7386311-mmc3.xlsx-VENN DOWN-61 Common Elements In icSARS H1N1 And icMERS

Organism: Homo sapiens
Source: Enrichr library Rummagene signatures
Set type: gene sets mined from supplementary tables of open-access papers
Resource: https://rummagene.com/

Labelled down (55):
ABCD3, ATP11B, ATP2B1, BMS1, BPNT2, CCNA2, CEACAM21, CLK4, DAP, E2F7, EIF3A, EIF4A2, ENSA, EPM2AIP1, FKTN, GCNT3, H6PD, HIRIP3, HOOK1, IL6R, KDM4C, KHDRBS3, KIF21A, LPAR3, MEX3B,
MGST1, MTAP, MTARC1, NDRG1, NEK2, PAQR4, PDK3, PRRC1, PTGES3, PTGR3, PTPRN2, RBM20, RNASE4, S1PR5, SHMT1, SLC23A2, STXBP5, SYTL5, TAF1, TAF1L, TCHH, TIFA, TMEM97, USP13, WNK2,
XPOT, ZNF2, ZNF436, ZNF780A, ZWILCH

Study: PMC7386311
